Transcription factor: PBX1 (PBX homeobox 1)
Species: Homo sapiens
Database: ChEA3 tissue library, adipose
Content: genes co-expressed with the factor in samples of this tissue

Co-expressed genes (300):
PBRM1, ARID1B, MAST4, USP34, ANKRD36, ZNF37A, ATF7IP, BLTP1, PLEKHA5, SMARCA2, ASH1L, MACF1, UTRN, KMT2C, LPP, NFIB, CRYBG3, HELZ, ZNF292, ZNF471, SETBP1, CLN5, WNK1, NFAT5, AFF1,
ZNF621, NF1, DMD, ABCA8, ZNF264, BAZ2B, CAPS2, GAB1, ANKHD1, KANSL1, CHD9, MPV17L, CLASP2, FMO5, TUT4, RBMS3, USF3, SHPRH, AKAP11, VPS13C, VPS13D, PLEKHM3, CDC42BPA, PHF3, FBXL2,
BRD10, NIPBL, XRN1, ABCA6, BRAF, CFAP69, FBXO15, B4GALNT2, SMG1, NFIA, PCM1, ZNF429, HECTD4, HERC1, ERVW-1, BICRAL, CFLAR, TIGD1, ABCA9, TFDP2, EFHC1, MED13L, ZNF587, MDM4, ZNF704,
PCDHB13, KDM5A, MBD5, NRDE2, ALMS1, LHFPL5, CHD6, PPP1R12B, CPLANE1, AGO3, USP9X, ABCA10, MON2, ZBTB37, KANSL1L, KAT6B, KMT2E, GOLGB1, MAML2, FGF13, SCAF8, POTEC, DDHD1, KMT2A, TLN2,
PHC3, AHNAK, NCOA1, RP11-536C10.3, BMPR2, ADAM32, ZNF347, SZT2, MKLN1, FRYL, UBN2, MYCBP2, MED13, DIAPH2, BCAS3, FCRL5, BDP1, TNRC6A, FYB2, NSD3, SMAD2, EBF1, ZNF280D, ELK4, ALPK1,
MCC, ZNF236, ELF2, RP11-386I23.1, CCDC30, ZSCAN30, TNS1, DDX6, LATS1, CYP46A1, TSC1, INO80D, GPR155, TRAPPC3L, SCAPER, ARHGAP21, RP11-274B21.1, SH3D19, AKAP9, ADGB, TMOD2, SLFN12L, CCDC169, SPTBN1, VPS13B,
MAK, RALGAPA2, ATRX, ATP9A, LDLRAD4, CTD-2554C21.2, SCAF11, FBXL20, AKR1B15, UBR5, NBPF19, DOCK1, RO60, GALR1, KIAA0825, BRWD1, PRDM5, LRP6, MAGI2, LYST, ARHGAP5, PEAK1, ZNF814, DDX3P1, STARD9,
UBR4, SCAI, RP11-749H20.3, SP1, EPPIN, BTBD7, WAPL, JMJD1C, TJP1, ASB4, ZBTB10, SERPINA10, TBCK, CHP2, GIGYF2, ZNF493, MKRN5P, SYNE2, NR2C2, RSF1, RP11-454F8.2, DOCK4, HIPK2, BCL2, SPATA6L,
BOD1L1, TOGARAM1, SETD5, ARFGEF3, PDZD2, KLHL24, CNOT4, SETX, CH17-472G23.4, SOX5, CCSER1, EP300, PTPRS, ARFGEF1, RABGAP1L, ZKSCAN1, KAT6A, SNTB2, SIK2, SSBP2, CCDC171, BRWD3, SON, TTC34, TPH2,
STRN, AL354822.1, N4BP2L2, IGFL4, RIF1, EXOC6B, COBLL1, ANKRD36B, ATAD2B, RP11-15J10.8, PURA, DGKH, TCEANC2, EYS, TSPAN19, POTEI, PLCB1, GOLGA4, RP11-484L7.2, NPIPB4, DST, ZNF208, ZEB2, ZNF611, SPG11,
CLOCK, HIPK1, DDR2, QSER1, POU2F1, ZNF91, TEAD1, ATG2B, SNX13, RP11-124L9.2, TULP4, GATAD2B, ACSM2A, RNF213, DOP1A, XRCC2, TCAF2, PIKFYVE, TEX35, NFX1, SPTLC3, TTC3, PALM2AKAP2, RREB1, SLC30A4,
RP11-646I6.3, ARHGAP32, ATXN1, FIGN, KDM3B, OPRM1, INO80C, TCF4, TECRL, TCP11L2, PREX2, SPDYE16, TRMT10B, HUWE1, TRPM7, EPS15, NOTCH2NLA, ZFPM2, KCNV1, RP11-9J18.1, MYLK3, PARD3B, KATNAL1, NR3C2, RELL1
